GO term: autophagosome-dependent secretion
Species: Canis lupus familiaris
Database: Gene Ontology annotations
Description: A process of exocytosis that uses the autophagy machinery to facilitate secretion of the cytosolic cargo such as leaderless cytosolic proteins which cannot enter the conventional secretory pathway operating via the endoplasmic reticulum and the Golgi apparatus.
Identifier: GO:0160192
Synonyms: autophagy-dependent secretion; secretory autophagy
Parent terms: is a exocytosis; is a establishment of organelle localization; is a autophagosome localization
Aspect: biological process
Evidence codes: IEA electronic annotation

Genes annotated directly (1):
- APOLD1 (apolipoprotein L domain containing 1): involved in, IEA
